# PTGES3L

Organism: Homo sapiens
Source: miEAA, miRTarBase mature

microRNAs (47):
- hsa-miR-6769a-5p
- hsa-miR-3926
- hsa-miR-6771-3p
- hsa-miR-6728-3p
- hsa-miR-1295b-5p
- hsa-miR-6893-5p
- hsa-miR-7847-3p
- hsa-miR-302f
- hsa-miR-4511
- hsa-miR-548s
- hsa-miR-6516-5p
- hsa-miR-5000-5p
- hsa-miR-455-3p
- hsa-miR-363-5p
- hsa-miR-1827
- hsa-miR-4649-3p
- hsa-miR-4433a-3p
- hsa-miR-4786-5p
- hsa-miR-4496
- hsa-miR-3689d
- hsa-miR-3190-5p
- hsa-miR-6851-5p
- hsa-miR-4695-3p
- hsa-miR-940
- hsa-miR-6769b-5p
- hsa-miR-4330
- hsa-miR-1293
- hsa-miR-1912-3p
- hsa-miR-6499-3p
- hsa-miR-8056
- hsa-miR-6086
- hsa-miR-4756-3p
- hsa-miR-3919
- hsa-miR-377-5p
- hsa-miR-4768-3p
- hsa-miR-6748-5p
- hsa-miR-6766-5p
- hsa-miR-219b-3p
- hsa-miR-6745
- hsa-miR-6808-5p
- hsa-miR-4722-5p
- hsa-miR-6756-5p
- hsa-miR-3165
- hsa-miR-6880-5p
- hsa-miR-4483
- hsa-miR-548c-3p
- hsa-miR-6849-3p
